# negative regulation of lipid biosynthetic process

Organism: Homo sapiens
Source: miEAA, miRPathDB GO Biological process mature

microRNAs (12):
- hsa-miR-9-5p
- hsa-miR-155-3p
- hsa-miR-128-3p
- hsa-miR-9-3p
- hsa-miR-6872-5p
- hsa-miR-22-3p
- hsa-miR-138-5p
- hsa-miR-339-3p
- hsa-miR-29c-3p
- hsa-miR-199a-5p
- hsa-miR-422a
- hsa-miR-29b-3p
